Organism: Homo sapiens
Source: Human Phenotype Ontology gene annotations

Genes with this phenotype in their diseases (13):
- ATP5F1A (ATP synthase F1 subunit alpha): mitochondrial complex V (ATP synthase) deficiency, nuclear type 4B (OMIM:615228, 2/2)
- ATP5F1D (ATP synthase F1 subunit delta): mitochondrial complex V (ATP synthase) deficiency, nuclear type 5 (OMIM:618120, 2/2)
- ATP5F1E (ATP synthase F1 subunit epsilon): mitochondrial complex V (ATP synthase) deficiency, nuclear type 3 (OMIM:614053)
- ATPAF2: mitochondrial complex V (ATP synthase) deficiency, nuclear type 1 (OMIM:604273, 1/1)
- FBXL4 (F-box and leucine rich repeat protein 4): mitochondrial DNA depletion syndrome 13 (OMIM:615471, 8/19)
- GFM1 (G elongation factor mitochondrial 1): hepatoencephalopathy due to combined oxidative phosphorylation defect type 1 (OMIM:609060, 1/1)
- MRPS14 (mitochondrial ribosomal protein S14): combined oxidative phosphorylation deficiency 38 (OMIM:618378, 1/1)
- MRPS16 (mitochondrial ribosomal protein S16): combined oxidative phosphorylation defect type 2 (OMIM:610498, 1/1)
- MRPS22 (mitochondrial ribosomal protein S22): hypotonia with lactic acidemia and hyperammonemia (OMIM:611719, 1/1)
- MTRFR (mitochondrial translation release factor in rescue): combined oxidative phosphorylation defect type 7 (OMIM:613559)
- TIMM50 (translocase of inner mitochondrial membrane 50): 3-methylglutaconic aciduria type 9 (ORPHA:505216, very frequent)
- TK2 (thymidine kinase 2): mitochondrial DNA depletion syndrome, myopathic form (OMIM:609560)
- TMEM70 (transmembrane protein 70): mitochondrial complex V (ATP synthase) deficiency, nuclear type 2 (OMIM:614052, 25/25)

Phenotype: Decreased activity of mitochondrial ATP synthase complex
A reduction in the activity of the mitochondrial proton-transporting ATP synthase complex, which makes ATP via oxidative phosphorylation, and is sometimes described as Complex V of the electron transport chain.
Identifier: HP:0011925
Synonyms: Decreased activity of mitochondrial complex V; Mitochondrial complex V deficiency
Parent terms: is a Decreased activity of mitochondrial respiratory chain
